V-set domain containing
Homo sapiens, HGNC gene groups

V-set domains are Ig-like domains resembling the antibody variable domain. V-set domains are found in diverse protein families, including immunoglobulin light and heavy chains; in several T-cell receptors such as CD2 (Cluster of Differentiation 2), CD4, CD80, and CD86; in myelin membrane adhesion molecules; in junction adhesion molecules (JAM); in tyrosine-protein kinase receptors; and in the programmed cell death protein 1 (PD1).

Identifier: HGNC group 590
Parent terms: subgroup of Immunoglobulin superfamily domain containing

Members (175):
VPREB1, MXRA8, BTN3A2, TREML1, CD276, SLAMF6, CD86, CEACAM18, VSIG1, KDR, CLMP, BCAN, CADM4, CD79A, MPZL2, SIGLEC6, VSTM2B, CD274, PSG3, SIGLEC16, VSTM5, DSCAML1, BCAM, ESAM, CD8B2,
BTN3A1, SCN4B, CD8B, MPZ, CEACAM7, AMIGO1, CEACAM16, PSG2, BTNL3, FCMR, BTN2A1, NCR2, CD300LB, CEACAM21, CD300A, HEPACAM2, SIGLEC15, CD300LG, MOG, SIGLEC11, FCAMR, BTNL10P, PILRA, CADM3, CD300E,
HAPLN4, CEACAM1, VSIR, F11R, IGLON5, NECTIN4, CD28, NCR3, VSTM2A, CD101, SIRPB1, MPZL1, BTNL9, CD8A, SIRPA, IGSF3, SLAMF9, CEACAM8, PSG6, CD83, BTN2A2, SEMA3D, PSG1, CD79B, CXADR,
PSG9, NPHS1, ALCAM, CD300LD, PVR, CADM1, GPA33, PILRB, CTLA4, MPZL3, IGSF9B, HAPLN3, CEACAM6, SIRPD, JAM3, BTN1A1, SIGLEC7, TREML2, CD300H, NECTIN1, VCAN, SCN2B, CD7, NECTIN3, VSIG8,
IGSF11, VSIG4, TIMD4, VPREB3, SIRPB2, IGSF8, BTNL2, HAPLN1, PSG11, TREML4, CD2, CD226, LY6G6F, SIGLEC12, HAVCR2, NECTIN2, NCAN, MCAM, FLT1, SIGLEC9, SIGLEC10, ADORA3, ICOSLG, VSIG10, SIGLEC8,
IGSF21, ERMAP, SIGLEC5, CD300LF, HAVCR1, CADM2, PSG8, SIGLEC14, PIGR, CEACAM19, SLAMF7, VSIG2, AXL, FAM187A, CD4, JAML, PSG5, VTCN1, SCN3B, CD80, IGSF6, DSCAM, TREM1, HEPACAM, VSTM2L,
CD300C, CD33, VSTM4, ACAN, CEACAM3, TMIGD2, HHLA2, BTNL8, PSG7, TAPBPL, CEACAM5, SIGLEC1, HAPLN2, TIGIT, SCN1B, PDCD1, CEACAM4, TREM2, BTN3A3, CRTAM, PSG4, JAM2, SIRPG, PTGFRN, CD48
